# Myoclonic spasms

Organism: Homo sapiens
Source: Human Phenotype Ontology gene annotations

Genes with this phenotype in their diseases (9):
- BRAT1 (BRCA1 associated ATM activator 1): neonatal-onset encephalopathy with rigidity and seizures (OMIM:614498, 3/3)
- GNAS (GNAS complex locus): Pseudohypoparathyroidism type 1B (ORPHA:94089, occasional); Pseudohypoparathyroidism type 1A (ORPHA:79443, occasional); Pseudohypoparathyroidism type 1C (ORPHA:79444, occasional)
- MOCS1 (molybdenum cofactor synthesis 1): sulfite oxidase deficiency due to molybdenum cofactor deficiency type A (OMIM:252150)
- MOCS2 (molybdenum cofactor synthesis 2): sulfite oxidase deficiency due to molybdenum cofactor deficiency type B1 (OMIM:252160)
- MT-ATP6 (mitochondrially encoded ATP synthase 6): NARP syndrome (ORPHA:644, frequent)
- RRAGD (Ras related GTP binding D): Kidney tubulopathy-dilated cardiomyopathy syndrome (ORPHA:73224, frequent)
- SLC1A4 (solute carrier family 1 member 4): Spastic tetraplegia-thin corpus callosum-progressive postnatal microcephaly syndrome (ORPHA:447997, occasional)
- STX16 (syntaxin 16): Pseudohypoparathyroidism type 1B (ORPHA:94089, occasional)
- TXN2 (thioredoxin 2): Combined oxidative phosphorylation defect type 29 (ORPHA:478029, very frequent)

Further genes annotated to more specific terms (12):
- AKT1 (AKT serine/threonine kinase 1)
- BAP1 (BRCA1 associated deubiquitinase 1)
- INPP5E (inositol polyphosphate-5-phosphatase E)
- NF2 (NF2, moesin-ezrin-radixin like (MERLIN) tumor suppressor)
- PDGFB (platelet derived growth factor subunit B)
- PIK3CA (phosphatidylinositol-4,5-bisphosphate 3-kinase catalytic subunit alpha)
- SMARCB1 (SWI/SNF related BAF chromatin remodeling complex subunit B1)
- SMARCE1 (SWI/SNF related BAF chromatin remodeling complex subunit E1)
- SMO (smoothened, frizzled class receptor)
- SUFU (SUFU negative regulator of hedgehog signaling)
- TERT (telomerase reverse transcriptase)
- TRAF7 (TNF receptor associated factor 7)

Identifier: HP:0003739
Parent terms: is a Myoclonus
Child terms with annotated genes: Hemifacial spasm (12)
